positive regulation of establishment of protein localization to telomere (GO:1904851)
Homo sapiens, miEAA, GO Annotations indirect mature

microRNAs (133):
hsa-miR-4275, hsa-miR-29a-3p, hsa-miR-5197-3p, hsa-miR-5100, hsa-miR-3942-3p, hsa-miR-8485, hsa-miR-221-3p, hsa-miR-4789-3p, hsa-miR-1227-3p, hsa-miR-323a-3p, hsa-miR-5700, hsa-miR-130b-3p, hsa-miR-892c-5p, hsa-miR-103a-3p, hsa-miR-186-5p, hsa-miR-598-3p, hsa-miR-152-3p, hsa-miR-3666, hsa-miR-4793-3p, hsa-miR-362-3p, hsa-miR-508-5p, hsa-miR-342-3p, hsa-miR-320b, hsa-miR-5195-5p, hsa-miR-1231,
hsa-miR-6859-5p, hsa-miR-92a-3p, hsa-miR-6733-3p, hsa-miR-6849-3p, hsa-miR-8075, hsa-miR-148a-3p, hsa-miR-603, hsa-miR-27b-5p, hsa-miR-378a-3p, hsa-miR-1914-5p, hsa-miR-148b-3p, hsa-miR-3663-3p, hsa-miR-6512-3p, hsa-miR-6720-5p, hsa-miR-30e-5p, hsa-miR-770-5p, hsa-miR-3646, hsa-miR-4252, hsa-miR-7703, hsa-miR-615-3p, hsa-miR-18a-5p, hsa-miR-23a-3p, hsa-miR-183-5p, hsa-miR-4693-3p, hsa-miR-329-3p,
hsa-miR-15b-5p, hsa-miR-455-3p, hsa-miR-144-3p, hsa-miR-3916, hsa-miR-3127-3p, hsa-miR-4789-5p, hsa-miR-548c-3p, hsa-miR-324-3p, hsa-miR-877-3p, hsa-miR-320a-3p, hsa-miR-556-5p, hsa-miR-6128, hsa-miR-409-5p, hsa-miR-23b-3p, hsa-miR-607, hsa-miR-16-2-3p, hsa-miR-93-5p, hsa-miR-301b-3p, hsa-miR-193b-3p, hsa-miR-1301-3p, hsa-miR-208b-5p, hsa-miR-454-3p, hsa-miR-3148, hsa-miR-4712-5p, hsa-miR-4701-3p,
hsa-miR-6736-5p, hsa-miR-16-5p, hsa-miR-6756-3p, hsa-miR-331-3p, hsa-miR-1262, hsa-miR-3125, hsa-miR-32-5p, hsa-miR-3671, hsa-miR-1277-5p, hsa-miR-4295, hsa-miR-505-3p, hsa-miR-26a-5p, hsa-miR-106b-3p, hsa-miR-149-5p, hsa-miR-6508-3p, hsa-miR-26b-5p, hsa-miR-3941, hsa-miR-4640-5p, hsa-miR-4745-5p, hsa-miR-6124, hsa-miR-330-5p, hsa-miR-6776-5p, hsa-miR-34c-3p, hsa-miR-6742-3p, hsa-miR-130a-3p,
hsa-miR-17-5p, hsa-miR-151a-5p, hsa-miR-195-3p, hsa-miR-190a-3p, hsa-miR-4726-5p, hsa-miR-155-5p, hsa-miR-6516-5p, hsa-miR-124-3p, hsa-miR-661, hsa-miR-3925-3p, hsa-miR-34a-5p, hsa-miR-301a-3p, hsa-miR-652-3p, hsa-miR-4481, hsa-miR-766-3p, hsa-miR-935, hsa-miR-625-3p, hsa-miR-1260b, hsa-miR-4795-3p, hsa-miR-3658, hsa-miR-8084, hsa-miR-875-3p, hsa-miR-208a-5p, hsa-miR-4276, hsa-miR-539-5p,
hsa-miR-5011-5p, hsa-miR-100-5p, hsa-miR-1299, hsa-miR-4712-3p, hsa-miR-676-5p, hsa-miR-4728-3p, hsa-miR-5680, hsa-miR-139-5p
